GO term: positive regulation of insulin secretion involved in cellular response to glucose stimulus
Species: Rattus norvegicus
Database: Gene Ontology annotations
Description: Any process that increases the frequency, rate or extent of the regulated release of insulin that contributes to the response of a cell to glucose.
Identifier: GO:0035774
Synonyms: positive regulation of insulin secretion in response to glucose
Parent terms: is a positive regulation of insulin secretion; is a regulation of insulin secretion involved in cellular response to glucose stimulus
Regulates: positively regulates insulin secretion involved in cellular response to glucose stimulus
Aspect: biological process
Evidence codes: IBA biological aspect of ancestor; IDA direct assay; IEA electronic annotation; IMP mutant phenotype; ISO sequence orthology; ISS sequence or structural similarity

Genes annotated directly (35):
- Abcc8 (ATP binding cassette subfamily C member 8): involved in, IEA
- Abcg1 (ATP binding cassette subfamily G member 1): involved in, IMP PMID:29540530
- Adcy8 (adenylate cyclase 8): involved in, IMP PMID:21046358; ISS; IEA; ISO
- C2cd2l (C2CD2-like): acts upstream of or within, ISO | involved in, IBA; IEA; ISO
- Cacna1d (calcium voltage-gated channel subunit alpha1 D): involved in, IMP PMID:23229155
- Camk2n1 (calcium/calmodulin-dependent protein kinase II inhibitor 1): involved in, IMP PMID:31327268
- Camp (cathelicidin antimicrobial peptide): involved in, IDA PMID:26527065
- Cartpt (CART prepropeptide): involved in, IDA PMID:27338624; IMP PMID:28237718
- Crh (corticotropin releasing hormone): involved in, IDA PMID:20080775
- Dynll1 (dynein light chain LC8-type 1): involved in, IDA PMID:17130471
- Efna5 (ephrin A5): involved in, ISS; ISO
- Fto (FTO, alpha-ketoglutarate dependent dioxygenase): involved in, IMP PMID:29890211
- Gcg (glucagon): involved in, IBA; ISO
- Ghrl (ghrelin and obestatin prepropeptide): involved in, IDA PMID:16647196
- Gpld1 (glycosylphosphatidylinositol specific phospholipase D1): involved in, ISS; ISO
- Hcfc1 (host cell factor C1): involved in, IMP PMID:24250814
- Kif5b (kinesin family member 5B): involved in, IMP PMID:25462067
- Lepr (leptin receptor): involved in, IDA PMID:9751766
- Lrp1 (LDL receptor related protein 1): involved in, IMP PMID:24865476
- Mrgpre (MAS related GPR family member E): acts upstream of, ISS; ISO
- Myh9 (myosin, heavy chain 9): involved in, IMP PMID:23354122
- Nadk (NAD kinase): involved in, IMP PMID:22550069
- Ncoa6 (nuclear receptor coactivator 6): involved in, IMP PMID:16738321
- Osbp (oxysterol binding protein): involved in, IMP PMID:29540530
- Oxct1 (3-oxoacid CoA transferase 1): involved in, IMP PMID:20460097
- Pla2g6 (phospholipase A2 group VI): involved in, IDA PMID:11278673; IEA; ISO
- Ppard (peroxisome proliferator-activated receptor delta): involved in, IDA PMID:19965574
- Ppp3cb (protein phosphatase 3 catalytic subunit beta): involved in, IMP PMID:11978799; ISO
- Prkn (parkin RBR E3 ubiquitin protein ligase): involved in, IMP PMID:24096089
- Rac1 (Rac family small GTPase 1): involved in, IMP PMID:23412604; ISO
- Sirt1 (sirtuin 1): involved in, IMP PMID:16366736
- Slc25a12 (solute carrier family 25 member 12): involved in, IMP PMID:19764902
- Sybu (syntabulin): involved in, IMP PMID:22975310
- Trpa1 (transient receptor potential cation channel, subfamily A, member 1): involved in, IMP PMID:22701540
- Trpm4 (transient receptor potential cation channel, subfamily M, member 4): involved in, IMP PMID:16806463

Genes annotated directly: involved in, ISO (14):
Nr1h4, Slc2a2, Gnas, Bad, RT1-Db1, Aldoa, Cacna1c, Agt, Stx4, Mlxipl, Cacna1e, Cacna2d1, Arrb1, Baiap3

Genes annotated directly: acts upstream of or within, ISO (9):
- Gpr68 (G protein-coupled receptor 68)
- Gpr39 (G protein-coupled receptor 39)
- Gpr27 (G protein-coupled receptor 27)
- Mpc2 (mitochondrial pyruvate carrier 2)
- Vsnl1 (visinin-like 1)
- C1qtnf12 (C1q and TNF related 12)
- Hif1a (hypoxia inducible factor 1 subunit alpha)
- Atg7 (autophagy related 7)
- Pdx1 (pancreatic and duodenal homeobox 1)

Genes annotated directly: involved in, IEA; ISO (4):
Cacng4 Gprc6a Rfx6 Trpm5
